Organism: Homo sapiens
Source: Harmonizome dataset Pathway Commons Protein-Protein Interactions
Set type: interacting protein
Association: protein-protein associations from low-throughput or high-throughput protein-protein interaction data
Measurement: association by data aggregation

Genes (76):
- ANTKMT (adenine nucleotide translocase lysine methyltransferase)
- APLP1 (amyloid beta precursor like protein 1)
- ATP5MF (ATP synthase membrane subunit f)
- ATXN3 (ataxin 3)
- BARD1 (BRCA1 associated RING domain 1)
- BRD7 (bromodomain containing 7)
- C7orf25 (chromosome 7 open reading frame 25)
- C8orf33 (chromosome 8 open reading frame 33)
- CBX8 (chromobox 8)
- CDC73 (cell division cycle 73)
- CDK5RAP2 (CDK5 regulatory subunit associated protein 2)
- CEP126 (centrosomal protein 126)
- CFAP263 (cilia and flagella associated protein 263)
- COL9A2 (collagen type IX alpha 2 chain)
- CRIP1 (cysteine rich protein 1)
- DCTN1 (dynactin subunit 1)
- DDX49 (DEAD-box helicase 49)
- DEFB1 (defensin beta 1)
- EIF3E (eukaryotic translation initiation factor 3 subunit E)
- FEZ1 (fasciculation and elongation protein zeta 1)
- GADD45G (growth arrest and DNA damage inducible gamma)
- GIT1 (GIT ArfGAP 1)
- GPRASP2 (G protein-coupled receptor associated sorting protein 2)
- HGS (hepatocyte growth factor-regulated tyrosine kinase substrate)
- HMOX2 (heme oxygenase 2)
- HSPA4 (heat shock protein family A (Hsp70) member 4)
- HTT (huntingtin)
- IMMT (inner membrane mitochondrial protein)
- ING5 (inhibitor of growth family member 5)
- KAT5 (lysine acetyltransferase 5)
- KAT7 (lysine acetyltransferase 7)
- KATNBL1 (katanin regulatory subunit B1 like 1)
- KBTBD7 (kelch repeat and BTB domain containing 7)
- KPNA2 (karyopherin subunit alpha 2)
- LRIF1 (ligand dependent nuclear receptor interacting factor 1)
- LUC7L2 (LUC7 like 2, pre-mRNA splicing factor)
- MPP3 (MAGUK p55 scaffold protein 3)
- MRPS9 (mitochondrial ribosomal protein S9)
- NAP1L5 (nucleosome assembly protein 1 like 5)
- NDUFB9 (NADH:ubiquinone oxidoreductase subunit B9)
- NEUROD1 (neuronal differentiation 1)
- NIPSNAP3A (nipsnap homolog 3A)
- NOP53 (NOP53 ribosome biogenesis factor)
- OGA (O-GlcNAcase)
- PABPC4 (poly(A) binding protein cytoplasmic 4)
- PCM1 (pericentriolar material 1)
- PDCD7 (programmed cell death 7)
- PFDN1 (prefoldin subunit 1)
- PPID (peptidylprolyl isomerase D)
- PPOX (protoporphyrinogen oxidase)
- PSMD11 (proteasome 26S subunit, non-ATPase 11)
- RAC1 (Rac family small GTPase 1)
- RAC2 (Rac family small GTPase 2)
- RER1 (retention in endoplasmic reticulum sorting receptor 1)
- RHOG (ras homolog family member G)
- RHOJ (ras homolog family member J)
- RHOQ (ras homolog family member Q)
- RIF1 (replication timing regulatory factor 1)
- RPS10 (ribosomal protein S10)
- RPS25 (ribosomal protein S25)
- SNAPIN (SNAP associated protein)
- SRSF4 (serine and arginine rich splicing factor 4)
- STX5 (syntaxin 5)
- TAF1D (TATA-box binding protein associated factor, RNA polymerase I subunit D)
- TBP (TATA-box binding protein)
- TIMM17A (translocase of inner mitochondrial membrane 17A)
- TNNT1 (troponin T1, slow skeletal type)
- TNNT3 (troponin T3, fast skeletal type)
- TOMM20 (translocase of outer mitochondrial membrane 20)
- TSPYL1 (TSPY like 1)
- UTP3 (UTP3 small subunit processome component)
- VIM (vimentin)
- ZNF20 (zinc finger protein 20)
- ZNF24 (zinc finger protein 24)
- ZNF33B (zinc finger protein 33B)
- ZNF691 (zinc finger protein 691)

Set: HAP1
huntingtin-associated protein 1. Huntington's disease (HD), a neurodegenerative disorder characterized by loss of striatal neurons, is caused by an expansion of a polyglutamine tract in the HD protein huntingtin. This gene encodes a protein that interacts with huntingtin, with two cytoskeletal proteins (dynactin and pericentriolar autoantigen protein 1), and with a hepatocyte growth factor-regulated tyrosine kinase substrate. The interactions with cytoskeletal proteins and a kinase substrate suggest a role for this protein in vesicular trafficking or organelle transport. Several alternatively spliced transcript variants encoding different isoforms have been described for this gene. [provided by RefSeq, Jul 2008] (NCBI Entrez Gene Database, 9001)
Link: http://www.ncbi.nlm.nih.gov/gene/9001
